microRNA set: response to zinc ion (GO:0010043)
Species: Mus musculus
Database: miEAA, GO Annotations indirect mature

microRNAs (32):
mmu-miR-329-3p, mmu-miR-1192, mmu-miR-467f, mmu-miR-205-5p, mmu-miR-466q, mmu-miR-1195, mmu-miR-127-5p, mmu-miR-669f-3p, mmu-miR-466f-3p, mmu-miR-362-3p, mmu-miR-1199-5p, mmu-miR-344-3p, mmu-miR-669c-3p, mmu-miR-495-3p, mmu-miR-136-5p, mmu-miR-5135, mmu-miR-709, mmu-miR-5101, mmu-miR-411-3p, mmu-miR-155-5p, mmu-miR-149-5p, mmu-miR-340-5p, mmu-miR-3089-5p, mmu-miR-216b-5p, mmu-miR-466o-3p,
mmu-miR-22-3p, mmu-miR-190a-5p, mmu-miR-1896, mmu-miR-466m-3p, mmu-miR-470-5p, mmu-miR-3074-2-3p, mmu-miR-30e-5p
